TFCP2L1 (transcription factor CP2 like 1)
Homo sapiens, TFLink, small-scale evidence

Targets (1):
- CYP11A1 (cytochrome P450 family 11 subfamily A member 1): inferred by curator [TRRUST]; PMID 18004979, 29087512
